Organism: Homo sapiens
Source: Enrichr library CellMarker Augmented 2021
Set type: marker genes of a cell type
Resource: http://biocc.hrbmu.edu.cn/CellMarker/

Genes (99):
LAMC1, EPS8, RASAL2, SH3BP4, PXDC1, ATP2C1, KITLG, CKAP4, CLIC4, TWF1, PLK2, SH3RF1, PCDHGC3, ITGA2, CTTNBP2NL, MYO1E, BCAR3, PLOD2, ALCAM, F3, FZD6, TNFRSF21, TGFB2, INHBA, FN1,
RAI14, MYO1B, PLS3, ITGA3, PALLD, CRIM1, TPBG, FAM114A1, PKD2, LACC1, TMED7, RAPH1, PAPSS2, SRPX2, SLC41A2, SNX7, APP, EXT1, APBB2, SH3PXD2B, TBC1D9, SCARB2, SPATA18, LPAR1, CD276,
CLDN1, STEAP1, ARSJ, GLIS3, HIF1A, DNAH5, ATP1B1, AHNAK2, ITGAV, GPR39, GNG12, TMTC3, KIF3B, SGMS2, MYOF, REEP3, BMAL2, TPST1, SDC4, EGFR, DCBLD2, ADAM9, ASPH, NRP1, JAG1,
PDGFC, FRMD6, CDC50A, DOCK1, SCRN1, SEMA3C, LOX, CYFIP1, UBTD2, TRAM1L1, AMOTL2, TRIO, CTNNA1, CAMSAP2, RND3, PTPN13, DDAH1, ARHGEF28, PSD3, CCND1, STARD13, LRP11, KRT7, THAP10

Gene list: Cancer Stem cell:Gastrointestinal Tract
